Organism: Gallus gallus
Source: Gene Ontology annotations
Aspect: biological process
Evidence codes: IEA electronic annotation; ISS sequence or structural similarity

Genes annotated directly (1):
- CSNK1A1 (casein kinase 1 alpha 1): involved in, ISS

Genes annotated directly: involved in, IEA (10):
- ABHD17A (abhydrolase domain containing 17A)
- ABHD8 (abhydrolase domain containing 8)
- CPTP (ceramide-1-phosphate transfer protein)
- FAM120C (family with sequence similarity 120C)
- HSPA8 (heat shock protein family A (Hsp70) member 8)
- NLRC3 (NLR family CARD domain containing 3)
- TREM2 (triggering receptor expressed on myeloid cells 2)
- TRIM65 (tripartite motif containing 65)
- ZDHHC12 (zinc finger DHHC-type containing 12)
- ZNFX1 (zinc finger NFX1-type containing 1)

GO term: negative regulation of NLRP3 inflammasome complex assembly
Any process that stops, prevents or reduces the frequency, rate or extent of NLRP3 inflammasome complex assembly.
Identifier: GO:1900226
Synonyms: down regulation of NALP3 inflammasome complex assembly; down regulation of NLRP3 inflammasome complex assembly; down-regulation of NALP3 inflammasome complex assembly; down-regulation of NLRP3 inflammasome complex assembly; downregulation of NALP3 inflammasome complex assembly; downregulation of NLRP3 inflammasome complex assembly
Parent terms: is a negative regulation of protein-containing complex assembly; is a regulation of NLRP3 inflammasome complex assembly; part of negative regulation of inflammasome-mediated signaling pathway
Regulates: negatively regulates NLRP3 inflammasome complex assembly
